Organism: Homo sapiens
Source: KEA3, PhosphoNetworks.rawKSI library
Content: substrates found on protein microarrays (PhosphoNetworks)

Substrates (17):
TERF1, NKX2-3, SOX10, MTA1, RAG2, MRE11, CKM, SMAP1, PPARG, AGFG1, UBE2L3, GTF2A1, RBM17, CSNK2B, MRPS12, OLIG3, ACVR1

Kinase: VRK2 (VRK serine/threonine kinase 2)
